microRNA set: Osbpl9
Species: Mus musculus
Database: miEAA, miRTarBase mature

microRNAs (1):
- mmu-miR-324-3p
